egg coat formation
Homo sapiens, Gene Ontology annotations

Construction of an egg coat, a specialized extracellular matrix that surrounds the ovum of animals. The egg coat provides structural support and can play an essential role in oogenesis, fertilization and early development.

Identifier: GO:0035803
Parent terms: is a cellular process involved in reproduction in multicellular organism; part of oogenesis
Aspect: biological process
Evidence codes: IBA biological aspect of ancestor; ISS sequence or structural similarity

Genes annotated directly (1):
- ZP3 (zona pellucida glycoprotein 3): involved in, ISS; IBA
